PD083027
Homo sapiens, Probes & Drugs

Targets (12):
- PRKD1 (protein kinase D1): biochemical pActivity 4.7
- TOP1 (DNA topoisomerase I): biochemical pActivity 8.1
- PRKCI (protein kinase C iota): biochemical pActivity 4.7
- PRKCB (protein kinase C beta): biochemical pActivity 4.7
- PRKCD (protein kinase C delta): biochemical pActivity 4.7
- PRKCG (protein kinase C gamma): biochemical pActivity 4.7
- PRKD3 (protein kinase D3): biochemical pActivity 4.7
- PRKCZ (protein kinase C zeta): biochemical pActivity 4.7
- PRKCQ (protein kinase C theta): biochemical pActivity 4.7
- PRKCE (protein kinase C epsilon): biochemical pActivity 4.7
- PRKCH (protein kinase C eta): biochemical pActivity 4.7
- PRKCA (protein kinase C alpha): biochemical pActivity 4.7
